# Phenacetin O-Deethylase, Deficiency of

Organism: Rattus norvegicus
Source: Rat Genome Database disease ontology annotations
Evidence codes: ISO sequence orthology

Genes annotated directly (1):
- Cyp1a2 (cytochrome P450, family 1, subfamily a, polypeptide 2): ISO from OMIA PMID:14744947

Identifier: DOID:9007703
Synonyms: Phenacetin metabolism, defect in
Parent terms: is a inherited metabolic disorder
